# Fnta

Organism: Mus musculus
Source: miEAA, miRTarBase mature

microRNAs (3):
mmu-miR-335-3p, mmu-miR-7b-5p, mmu-miR-690
